Cell adhesion molecules (CAMs)
Danio rerio, FishEnrichr library KEGG 2019

Set type: genes taking part in a curated pathway

Genes (129):
- alcama (activated leukocyte cell adhesion molecule a)
- cadm1a (cell adhesion molecule 1a)
- cadm1b (cell adhesion molecule 1b)
- cadm3 (cell adhesion molecule 3)
- cd2 (CD2 molecule)
- cd226 (CD226 molecule)
- cd276 (CD276 molecule)
- cd28 (CD28 molecule)
- cd28l (cd28-like molecule)
- cd40 (CD40 molecule, TNF receptor superfamily member 5)
- cd40lg (CD40 ligand)
- cd8a (CD8 subunit alpha)
- cd8b (cd8 beta)
- cd99 (CD99 molecule)
- cd99l2 (CD99 molecule like 2)
- cdh1 (cadherin 1, type 1, E-cadherin (epithelial))
- cdh15 (cadherin 15, type 1, M-cadherin (myotubule))
- cdh2 (cadherin 2, type 1, N-cadherin (neuronal))
- cdh5 (cadherin 5)
- cldn1 (claudin 1)
- cldn10a (claudin 10a)
- cldn11a (claudin 11a)
- cldn11b (claudin 11b)
- cldn15a (claudin 15a)
- cldn15la (claudin 15-like a)
- cldn15lb (claudin 15-like b)
- cldn18 (claudin 18)
- cldn19 (claudin 19)
- cldn2 (claudin 2)
- cldn20 (claudin 20)
- cldn23.2 (claudin 23.2)
- cldn3c (claudin 3c)
- cldn3d (claudin 3d)
- cldn5a (claudin 5a)
- cldn5b (claudin 5b)
- cldn7a (claudin 7a)
- cldn7b (claudin 7b)
- cldn8.1 (claudin 8.1)
- cldna (claudin a)
- cldnb (claudin b)
- cldnd (claudin d)
- cldne (claudin e)
- cldnf (claudin f)
- cldng (claudin g)
- cldnj (claudin j)
- cldnk (claudin k)
- cntn1a (contactin 1a)
- cntn2 (contactin 2)
- cntnap1 (contactin associated protein 1)
- cntnap2a (contactin associated protein 2a)
- esamb (endothelial cell adhesion molecule b)
- f11r.1 (F11 receptor, tandem duplicate 1)
- glg1a (golgi glycoprotein 1a)
- igsf11 (immunoglobulin superfamily member 11)
- itga4 (integrin subunit alpha 4)
- itga6a (integrin subunit alpha 6a)
- itga6b (integrin subunit alpha 6b)
- itga8 (integrin subunit alpha 8)
- itga9 (integrin subunit alpha 9)
- itgav (integrin subunit alpha V)
- itgb1a (integrin subunit beta 1a)
- itgb1b (integrin subunit beta 1b)
- itgb1b.2 (integrin, beta 1b.2)
- itgb2 (integrin subunit beta 2)
- itgb8 (integrin subunit beta 8)
- jam2a (junctional adhesion molecule 2a)
- jam3b (junctional adhesion molecule 3b)
- l1cama (L1 cell adhesion molecule, paralog a)
- lrrc4.1 (leucine rich repeat containing 4.1)
- lrrc4.2 (leucine rich repeat containing 4.2)
- lrrc4ba (leucine rich repeat containing 4Ba)
- lrrc4bb (leucine rich repeat containing 4Bb)
- lrrc4ca (leucine rich repeat containing 4C, genome duplicate a)
- mag (myelin associated glycoprotein)
- mhc1uea (major histocompatibility complex class I UEA)
- mhc1uxa2 (major histocompatibility complex class I UXA2)
- mhc2a (major histocompatibility complex class II integral membrane alpha chain gene)
- mhc2daa (major histocompatibility complex class II DAA gene)
- mhc2dab (major histocompatibility complex class II DAB gene)
- mhc2dcb (major histocompatibility complex class II DCB gene)
- mhc2dga (major histocompatibility complex class II DGA gene)
- mhc2dgb (major histocompatibility complex class II DGB gene)
- mpz (myelin protein zero)
- mpzl1l (myelin protein zero-like 1 like)
- ncam1a (neural cell adhesion molecule 1a)
- ncam1b (neural cell adhesion molecule 1b)
- ncam2a (neural cell adhesion molecule 2a)
- ncam2b (neural cell adhesion molecule 2b)
- nectin1b (nectin cell adhesion molecule 1b)
- nectin3a (nectin cell adhesion molecule 3a)
- nectin3b (nectin cell adhesion molecule 3b)
- negr1 (neuronal growth regulator 1)
- neo1a (neogenin 1a)
- nfasca (neurofascin homolog (chicken) a)
- nlgn1 (neuroligin 1)
- nlgn2a (neuroligin 2a)
- nlgn2b (neuroligin 2b)
- nlgn3a (neuroligin 3a)
- nlgn4xa (neuroligin 4 X-linked a)
- nrcama (neuronal cell adhesion molecule a)
- nrxn1a (neurexin 1a)
- nrxn2a (neurexin 2a)
- nrxn3a (neurexin 3a)
- ntng1a (netrin g1a)
- ntng2a (netrin g2a)
- ocln1 (occludin1)
- oclna (occludin a)
- oclnb (occludin b)
- pecam1a (platelet and endothelial cell adhesion molecule 1a)
- pecam1b (platelet and endothelial cell adhesion molecule 1b)
- ptprc (protein tyrosine phosphatase receptor type C)
- ptprfa (protein tyrosine phosphatase receptor type Fa)
- ptprfb (protein tyrosine phosphatase receptor type Fb)
- sdc2 (syndecan 2)
- sdc3 (syndecan 3)
- sdc4 (syndecan 4)
- selp (selectin P)
- si:busm1-194e12.8 (si:busm1-194e12.8)
- si:busm1-266f07.1 (si:busm1-266f07.1)
- si:ch211-286o17.1 (si:ch211-286o17.1)
- si:ch73-22o12.1 (si:ch73-22o12.1)
- si:ch73-61d6.3 (si:ch73-61d6.3)
- si:dkey-11f4.20 (si:dkey-11f4.20)
- si:dkey-24p1.1 (si:dkey-24p1.1)
- vcam1b (vascular cell adhesion molecule 1b)
- vcana (versican a)
- vsir (V-set immunoregulatory receptor)
- vtcn1 (V-set domain containing T cell activation inhibitor 1)
- zmp:0000001082 (zmp:0000001082)
